Organism: Homo sapiens
Source: miEAA, NPInter mature

microRNAs (21):
- hsa-miR-522-3p
- hsa-miR-3165
- hsa-miR-3123
- hsa-miR-548w
- hsa-miR-548i
- hsa-miR-137-3p
- hsa-miR-548c-3p
- hsa-miR-224-3p
- hsa-miR-548b-3p
- hsa-miR-548h-5p
- hsa-miR-628-3p
- hsa-miR-206
- hsa-miR-548d-3p
- hsa-miR-548j-5p
- hsa-miR-613
- hsa-miR-138-2-3p
- hsa-miR-2355-5p
- hsa-miR-559
- hsa-miR-1-3p
- hsa-miR-548a-5p
- hsa-miR-155-3p

microRNA set: NBEA
